GO term: intein-mediated protein splicing
Species: Homo sapiens
Database: Gene Ontology annotations
Description: The removal of an internal amino acid sequence (an intein) from a protein during protein maturation; the excision of inteins is precise and the N- and C-terminal exteins are joined by a normal peptide bond. Protein splicing involves 4 nucleophilic displacements by the 3 conserved splice junction residues.
Identifier: GO:0016539
Parent terms: is a protein splicing
Aspect: biological process
Evidence codes: IEA electronic annotation

Genes annotated directly (2):
- IHH (Indian hedgehog signaling molecule): involved in, IEA
- SHH (sonic hedgehog signaling molecule): involved in, IEA
